Disease: Frontotemporal Dementia With Motor Neuron Disease
Species: Homo sapiens
Database: DisGeNET, curated associations
UMLS: C3888102
Class: Disease or Syndrome

Associated genes (8):
- C9orf72 (C9orf72-SMCR8 complex subunit): score 0.80; CTD, GENOMICS_ENGLAND, ORPHANET; 4 papers
- SQSTM1 (sequestosome 1): score 0.40; ORPHANET; 1 papers
- CHCHD10 (coiled-coil-helix-coiled-coil-helix domain containing 10): score 0.36; ORPHANET; 1 papers
- TBK1 (TANK binding kinase 1): score 0.31; ORPHANET; 1 papers
- FUS (FUS DNA/RNA binding protein): score 0.30; ORPHANET; 1 papers
- VCP (valosin containing protein): score 0.30; ORPHANET; 1 papers
- TARDBP (TAR DNA binding protein): score 0.30; ORPHANET; 0 papers
- CHMP2B (charged multivesicular body protein 2B): score 0.30; GENOMICS_ENGLAND; 1 papers
